Organism: Homo sapiens
Source: Probes & Drugs

Targets (4):
- CYP2C19 (cytochrome P450 family 2 subfamily C member 19): biochemical pActivity 5.72
- CYP2C9 (cytochrome P450 family 2 subfamily C member 9): biochemical pActivity 5.62
- CYP3A4 (cytochrome P450 family 3 subfamily A member 4): biochemical pActivity 5.8
- PLK4 (polo like kinase 4): biochemical pActivity 8.82

Compound: PD081621
